Organism: Mus musculus
Source: miEAA, miRTarBase mature

microRNAs (8):
- mmu-miR-1894-5p
- mmu-miR-194-5p
- mmu-miR-329-3p
- mmu-miR-362-3p
- mmu-miR-466f-5p
- mmu-miR-466i-3p
- mmu-miR-592-5p
- mmu-miR-669n

microRNA set: Mill1
